Organism: Homo sapiens
Source: ChEA3 tissue library, adipose
Content: genes co-expressed with the factor in samples of this tissue

Co-expressed genes (300):
PCDHB1, RP4-569D19.5, SPATA4, AC091493.1, RP11-43P5.1, GPR35, UBTFL9, RAD51C, GJD2, RP11-628J14.1, SPATA17, MS4A10, BCDIN3D, PAK3, RPS3AP46, CTD-2062F14.2, CELF5, RPGRIP1, PCNX2, FGF18, HMGN1P14, ZNF527, SHOX, GPR85, RPS2P45,
RP11-473P24.2, ZNF578, SDC3, KIAA1210, RP11-93O17.2, GBP1P1, KCNJ3, CNKSR2, ELAVL3, CD47, MARVELD3, CELF4, ZNF280B, ZNF284, CYCSP35, PPM1N, CFAP157, LLNLF-187D8.1, RP11-334E6.2, STRIP2, PGBD4, RIPPLY3, DCLRE1C, FAM234B, TRIM72,
LANCL3, SLC60A2P1, CDC42SE1, ERCC4, MIR1915HG, B3GAT2, STK31, CDKL1, FGF8, GRM3, PCDHB9, ZNF70, HNF1B, RP11-350G24.2, RNASEH2B, PPIL6, COA6, RSRC1, CACNA1A, TOX4, SHISA2, ALG14, LRRC37A, SLC30A7, TIAL1,
SLX4IP, GPATCH2, RP11-480O10.2, PRRT2, RAD52, SLITRK5, KXD1, MIA2, RP11-38O23.4, ZNF414, CCR4, AFMID, MMACHC, BTBD9, SLC25A48, C16orf54, GDPGP1, KCNMB4, SYT12, MYO15A, EMX2, ZNF100, PARD6B, PIGX, EFR3B,
WNT3, CPNE5, DPP6, ZNF688, ASB15, CDH7, ZNF333, SLC15A1, SLC26A4, CCNI2, INTS6, TIMM50, MPZL3, MYOG, ZNF652, SYCP3, DNMT3A, VRK3, LRRC4C, ZNF268, CD3G, MYO3B, PPIAL4G, PITX1, MARVELD2,
CTD-2369P2.10, CPEB1, SYT14, FAM76A, ZNF836, DPF3, KBTBD7, RP5-994D16.11, U2AF1L4, SCUBE1, SENP2, SUZ12P1, CTSLP2, SHROOM1, ZBTB20, PDGFA, GRIN2A, METTL2A, ADH6, MIMS1, CNR2, RP11-354K4.1, AC073055.2, ANKS1B, SAMD12,
ZSWIM1, NMD3, PCSK6, SKIDA1, KCNMB1, ZNF546, SLC41A2, MEMO1, TTC39C, GABBR2, SERAC1, GINS4, RBM41, ZNG1E, HEPACAM, AC000367.1, TBC1D7, SRSF6, RND2, MTHFD2P1, RUNX3, ZNF570, NTNG1, TRIM59, TNFRSF13C,
HAUS5, PTGIR, FAM110B, MAFF, MOGAT3, RP11-217O12.1, AMER3, SULT1A1, KAT8, WDR36, DCUN1D3, ANK3, OSBPL6, CEP41, RIC3, LRRC69, FAM110D, NUDT6, KAT7, SRCIN1, CHST5, ADRB1, MRPS23, RP11-113I24.1, SCYL3,
HINFP, ARID3A, MIXL1, HACE1, TBR1, CYP1A2, NPFFR1, PCDH17, SLC3A1, WDR31, ONECUT2, TRIM41, RAB12, VDAC1P8, ADNP, ZDHHC2, SFI1, METTL9, OCLN, PDZD7, EYA1, MIR9-1HG, TNFSF13B, IL5RA, PIAS2,
NCALD, MS4A2, HSPA1B, NPAS3, PRKN, CNNM2, BMPR1B, BROX, TRIM38, KLLN, ZNF286B, ARL4A, EGLN3, RBM23, FBXO21, STAG2, HDAC9, CEBPZOS, BTBD7P1, RP11-229P13.2, ARHGAP44, PXMP4, GPR157, CDIN1, RP11-617J18.1,
EFCAB11, GCNT4, PIGR, PRCP, ETFBKMT, EPPK1, PDE11A, PRRG3, ACVR2B, DNASE1, AL513523.1, AL513523.2, FBXL17, COMMD4, APOBEC3D, RAD54L2, CD226, DR1, ZNF506, PPARA, PAX1, GCM1, NCAM1, RP11-503N18.5, TMEM144,
PLEKHA3, SLC17A8, EEF1A1P14, PLCE1, ATP1B2, IFT88, FANK1, ACVR2A, KCNJ15, FANCD2, B4GALT1, FMR1, STX3, CENPQ, CNDP1, NHLRC2, MON1B, TTLL5, SLC14A1, CACNG2, LIPH, ANKRD13D, ASAP1, RPS6KA6, MYO9A

Transcription factor: ZNF66 (zinc finger protein 66)
